# h-89

Organism: Homo sapiens
Source: DSigDB
Evidence: PubChem bioassay activity

Targets (3):
- EHMT2 (euchromatic histone lysine methyltransferase 2): Potency 15.8489 uM
- TDP1 (tyrosyl-DNA phosphodiesterase 1): Potency 18.7162 uM; Potency 20.5962 uM; Potency 23.5622 uM
- ALDH1A1 (aldehyde dehydrogenase 1 family member A1): Potency 22.3872 uM
